# KYSE410

Organism: Homo sapiens
Source: Harmonizome dataset CCLE Cell Line Gene CNV Profiles
Set type: cell line
Association: gene-cell line associations by copy number variation of gene across cell lines
Measurement: copy number variation by microarray

disease: carcinoma, squamous cell (Cell Line Ontology, CLO_0007133)

High copy number (417):
RAB34 NT5E NLK FAM222B IBTK SNHG5 ERAL1 FLOT2 DHRS13 TLCD1 SNORD42A SNORD42B MIR451A RIPPLY2 NOS2 RWDD2A PGM3 LYRM9 MIR4732 IFFO2 ME1 MIR144 DOP1A MRAP2 SYNCRIP
SNORD4B NEK8 TBX18 RPL23A EDARADD PROCA1 CEP162 PYY2 SNORD4A SNX14 SNORD50B MIR451B SNORD50A PRSS35 TRAF4 PRIM2 TRIM36 CD200 NME5 GUSBP4 DPYS SNAP91 MRPL11 PELI3 NPAS4
DPP3 GUSBP1 PPY2P TMEM97 IFT20 KRT18P55 PIPOX MYO18A SUPT6H SDF2 BLTP2 SEZ6 UBE3D LOC728739 PHF12 UNC119 MAP6 PIGS MOGAT2 FOXN1 LOC283214 TPBG CYB5R4 DGAT2 MRPL45
GPR179 LOC440434 YWHAEP7 UVRAG TRIM29 ASCL4 PRDM4 PWP1 KCNB2 CASP5 CASP1 CARD16 CARD17P POLDIP2 TNFAIP1 OAF MED24 CSF3 CGAS MTO1 GMDS PTP4A1 PHF3 STAG3L2 PMS2P5
ICA1 GTF2IRD2 NCF1 AMDHD1 SNRPF SLC25A51P1 TENT5A CDK12 OR4N4 KMT5B OR4M2 OR4N3P NTN4 HBG1 MIR4287 ELK3 RHBDD2 MIR4651 NUGGC SNORA14A SCARA5 POR TMEM120A ABTB3 MDH2
GTF2I MRPS18A RSPH9 MAD2L1BP STYXL1 MIOS RPA3 UMAD1 GLCCI1 PCMTD1 CASTOR2 GTF2IRD2B RCC1L NCF1C L3MBTL1 CCL26 SGK2 IFT52 SRSF6 GTSF1L MYBL2 HAL LTA4H CDK17 CCL24
GTF2IRD1 CXADRP2 SPDYE5 TRIM74 TRIM73 STAG3L1 POM121C PPP1R1B NEUROD2 PSMD3 GSDMA LRRC3C NSUN5P1 ATM FDPSP2 DTX2 PER3P1 TOX2 MIR548A2 NRG1 C1GALT1 NXPH1 DYNC2H1 SERPINH1 GDPD5
PMS2P3 LINC02902 DCUN1D5 LINC00525 SRRM3 HSPB1 YWHAG SSC4D ZP3 LOC100131257 COL28A1 SPIDR PKD1L1-AS1 LOC727924 LOC100131496 GSDMB ORMDL3 STARD3 PNMT TCAP WNT11 TNS3 TMEM123 BIRC2 BIRC3
GLI3 NSMAF TOX SUN3 HUS1 C7orf57 UPP1 MIEN1 MIR4728 GRB7 IKZF3 PKD1L1 INHBA-AS1 INHBA CCDC38 YAP1 CFAP300 PGAP3 GALNT1 FOXN3 ST18 MIR4497 TRPV4 TCHP GLTP
GIT2 ANKRD13A C12orf76 NCOA3 ZMYND8 ACACB FOXN4 ABCA13 FAM222A FAM222A-AS1 IFT81 CMKLR1 SART3 ISCU FICD ZPBP2 WSCD2 ACAT1 CUL5 SULF2 ELMOD1 SLN MMAB MVK USP30-AS1
SVOP DAO UNG USP30 ALKBH2 SSH1 CORO1C MIR4639 MYLIP RAB39A SELPLG TMEM119 NPAT LOC284788 LINC00261 FOXA2 FGL2 UBE3B KCTD10 CCDC146 ERBB2 TMEM191B PI4KAP1 RIMBP3 GMPR
MIR3664 GSAP PRL NBAT1 SUGCT APTR RSBN1L PTPN12 GOLGA8T CADM2-AS2 DTNBP1 SOX4 ID4 MBOAT1 TMEM60 PHTF2 MYO1H SLC35F2 RPL13AP17 GNAT3 RNY4 GOLGA6L9 RPS17 MRGPRD SHANK2-AS1
SIN3A PTPN9 UBE2Q2P2 MRGPRX1 SEMA3C CASC15 MMP7 PXDNL MIR1322 HGF DTX2P1-UPK3BP1-PMS2P11 GNAI1 E2F3 PINX1 SCARB1 PRSS55 CDKAL1 MIR1286 HIP1 CD36 C8orf74 MAGI2 RP1L1 PMS2P9 CARD18
DGCR6L SOX7 SYPL1 CDHR3 NAMPT LOC729950 EFCAB10 RINT1 ATXN7L1 RTN4R GLP1R SAYSD1 PCLO MAGI2-AS2 EYS LOC100131047 KCNK5 SRPK2 KCNK16 KCNK17 SHANK2 LHFPL3-AS1 KMT2E-AS1 DNAH8 CCDC87
ZDHHC24 ACTN3 CTSF SEMA3E JARID2 RBM4B KLHL22 ZNF74 BBS1 LINC01004 CACNA2D1 KMT2E LHFPL3-AS2 RBM14 CCS RBM4 RBM14-RBM4 SPTBN2 P2RX6 SLC7A4 P2RX6P LRRC74B HRH4 POM121L4P MED15
TMEM191A SCARF2 KIF6 LRRC74BNL THAP7 THAP7-AS1 LZTR1 AIFM3 IMPACT CTTN RCE1 LRFN4 ATP6V1H PUS7 MIR320C2 BCRP2 CRKL FADD TOP6BL MIR548K PPFIA1 TCEA1 RGS20 MRPL15 SYT12
SERPIND1 NPBWR1 SNAP29 ANO1 FBXO22 MRGPRF LYPLA1 OSBPL1A C11orf86 ALKAL1 ATP8B1 OPRK1 CHRNA2 MAGI2-AS3 RHOD CADM2 PC

Low copy number (529):
H2BC7, ABCC6P1, CHIAP2, LOC100133091, ZNF202, H3C4, H4C5, KHDC1L, H2AC7, ALDH8A1, SH2B3, MAPKAPK5-AS1, ADAM1A, ALDH2, ANKRD31, MAPKAPK5, PRKD3, UGT2B15, TSPAN13, DPT, SLC19A2, BLZF1, CCDC181, GALNT2, ACAD10,
SELP, F5, OR4F21, RNF170, SEC14L1, LINC00626, ATP1B1, NCKAP5, TSSK6, NDUFA13, YJEFN3, CILP2, LOC401134, BRAP, POMZP3, LPAR2, GMIP, PBX4, GNG7, DPYD, ZNF682, ZNF253, CNTNAP2, ATP13A1, ZNF101,
LINC00663, ZNF506, NIN, LINC00290, CERS6, ZNF93, LOC641367, ZNF100, GABPB1, MIR4474, ZNF493, VPS13B, SLC16A14, ZNF90, LINC00664, ZNF708, ZNF430, LINC00607, ME3, KBTBD11, ZNF43, NHSL2, LOC286083, MIR1270, ZNF486,
TDRP, ZNF738, ZNF85, ZNF714, ZNF431, PSME4, APP, ZNF726, CLN8, MIR596, HAVCR1P1, ZNF208, ZNF98, ZNF729, ZNF676, FBXO36, CAMK2D, SP140, SGMS1, ZDHHC14, KCTD8, ZNF681, ZNF492, GOLGA2P9, ZNF626,
PTPN13, H4C4, H2BC6, KRT14, KRT9, GATAD2A, ZNF254, OSR2, TRIP12, SP100, RPSA2, ZNF724, ZNF91, LINC00974, H2BC5, SPP2, HJURP, MSL3B, NEU2, ARL4C, SP110, LINC00693, ZNF728, LOC100286922, MIR873,
FBXO25, MZF1, DLGAP2, SNORC, SCARNA5, SCARNA6, SAG, TPTE, ZNF596, LOC285768, ZNF99, UGT1A1, MYO3B, CSDE1, NRAS, SIKE1, MAN1A2, LOC100131691, BCL2L15, PTPN22, AP4B1-AS1, PHTF1, ARHGEF10, DNAJB3P, USP40,
KCNJ13, GIGYF2, ATG16L1, MIR30A, MIR30C2, OGFRL1, ZNF675, SYCP1, BCAS2, DENND2C, AMPD1, TRIM33, ZFAND4, CLYBL, SMIM13, ERVFRD-1, LOC100130357, TBC1D7, SIRT5, NOL7, RANBP9, SDHAF4, FAM135A, CENPBD2P, BAGE4,
BAGE2, BAGE3, RNF182, DCLRE1B, RSBN1, AP4B1, HIPK1, ATXN2, MAB21L3, LOC100506804, COL12A1, COX7A2, DGKD, NGEF, ACKR3, ANKRD30BP3, MIR3156-1, RSU1P2, ZNF22-AS1, ZNF22, DEPP1, OR13A1, PPM1J, MOV10, TAFA3,
RHOC, CAPZA1, AKR7A2P1, SLC16A1, LOC643441, AGMO, DPPA5, KHDC1, EIF5AL1, LINC00472, CCAR1, SNORD98, ATP1A1-AS1, ATP1A1, MAK, ELOVL2, TMEM14B, TMEM170B, TENT5C, MCUR1, CD83, MAGI3, NHLH2, SLC22A15, CDC50A,
CHIA, MIR320B1, DDX50, GBX2, PKD1P1, RASSF4, MIR4256, RPL23AP53, SENP6, CTTNBP2NL, COL9A1, TET1, CD58, CD2, TMEM14C, DNM3OS, MIR214, MIR3120, MIR199A2, GFOD1, PIGC, SMAP1, MYOC, VAMP4, METTL13,
OLFML3, TMEM72, DNER, TTF2, TRIM45, MIR942, TNFSF4, TNFSF18, PRDX6, SELE, VANGL1, LOC730159, ANKRD45, KLHL20, UGT1A8, UGT1A7, UGT1A10, UGT1A5, UGT1A4, UGT1A6, UGT1A3, UGT1A9, EEF1E1-BLOC1S5, PIP5K1P1, BLOC1S5,
EEF1E1, SCARNA27, EEF1DP3, DRC11, ASB18, INPP5D, DDTL, WNT2B, ST7L, NHLRC1, TPMT, SYT6, EVC, EDN1, LINC00518, MIR5689, PAK1IP1, TFAP2A-AS1, TFAP2A, FASLG, SUCO, C1orf105, VTCN1, TOP1P1, RNF144B,
FMO2, FMO6P, GORAB, METTL18, SNORD79, SNORD78, SNORD75, SNORD74, SNORD76, GAS5-AS1, SNORD77, GAS5, SNORD80, SNORD81, SNORD44, ZBTB37, SNORD47, CASQ2, SLC35B3, HULC, CENPL, NRN1, TXNDC5, MIR599, MIR875,
RBM24, SYT15, GPRIN2, HTR1B, KDM1B, KIF13A, DEK, CHAT, FAM8A1, NUP153, SNRNP48, STK3, GCM2, MIR548A1, PRRX1, FMO3, MIR1295B, MIR1295A, FAM50B, FAM217A, HFE, H1-6, H4C3, FIRRM, SCYL3,
PRRC2C, BMP6, SELL, ALOX5, SSR1, CAGE1, RC3H1, RREB1, RIOK1, SLC9C2, DARS2, MIR3691, PPP1R3G, PTGFRN, GSTT2B, KCNQ5-AS1, ZNF257, MYO6, IMPG1, LINC00673, OCLM, TPR, ODR4, PRG4, PTGS2,
FILIP1, ADTRP, TSEN15, HMGN3-AS1, HMGN3, EDEM3, FMO4, FMO1, IVNS1ABP, GS1-279B7.1, LINC01142, PRP4K, ECI2, STX6, RNF2, SERPINC1, TRMT1L, RASAL2-AS1, IRAK1BP1, ERICH1, TRPM8, RPP40, MIR3121, HIVEP1, IER5,
DSP, FLJ23867, LY86, TMEM72-AS1, LINC01699, SP140L, TOR1AIP2, LCA5, PDC, LHX4-AS1, ELOVL4, SHCBP1L, APOBEC4, SMG7, NCF2, SMG7-AS1, ARPC5, RGS8, COLGALT2, LRIG2, NTMT2, MIR3119-2, MIR3119-1, TEX56P, CD101,
NOMO2, LOC100506023, SEC16B, SHLD2P3, EVC2, NOMO3, CDYL, C1orf21, ACBD6, PHIP, PLCL1, CEP350, PNPLA4, MR1, PLA2G4A, ZNF429, LOC100506207, RNASEL, ZNF648, C6orf52, SYCP2L, B3GAT2, DHX9, LOC284648, RGL1,
ASH1L, LOC100506746, RGS16, C4orf36, TNN, KIAA0040, SLC10A6, COL19A1, MRPS14, LOC730102, TEX35, MIR4424, C1orf220, STOX1, SCARNA3, QSOX1, ADAM18, GPR52, ELOVL2-AS1, MIR488, RGSL1, TTK, LINC00272, GLUL, TEDDM1,
HNRNPA1P33, LAMC1, CAP2, TOR1AIP1, PXDC1, NPHS2, GCNT2, MIR557, DNM3, HMCN1, NEDD9, NPL, CACYBP, MLLT3, LINC01621, FRMPD2, LY86-AS1, LYRM4, ZNF14, XCL2, LOC100505918, XCL1, RGS18, LAMC2, PCAT6,
MGAT4EP, KIAA1614, RASAL2, TBX19, F13A1, FAM163A, RBM33, BRINP2, KDM5B, IGFN1, PKP1, AFF1, AXDND1, PHACTR1, NPY4R, LHX4, LAD1, CACNA1E, SH3BGRL2, PTPN7, GPR37L1, ARL8A, SH3BP4, BCKDHB, PHLDA3,
TNNT2, PTPRVP, UBE2T, LGR6
